Organism: Mus musculus
Source: MSigDB 2026.2.Mm, GO biological process

Members (10):
Birc2, Cul3, Ddx3x, Kctd10, Nod2, Ptpn22, Ripk2, Ube2n, Ube2v1, Ube2v2

Gene list: GOBP_POSITIVE_REGULATION_OF_PROTEIN_K63_LINKED_UBIQUITINATION
positive regulation of protein K63-linked ubiquitination
Exact source: GO:1902523
